Transcription factor: ZNF713 (zinc finger protein 713)
Species: Homo sapiens
Database: ChEA3 tissue library, urinary
Content: genes co-expressed with the factor in samples of this tissue

Co-expressed genes (300):
METTL2B, SLC35E3, DZANK1, ZBTB8A, YIPF4, DAPK2, CA5A, GABPB2, ORAI2, FBXL20, AL360294.1, CHST12, SPRYD4, AGO3, AP006285.1, AP006285.2, RP11-229P13.2, ZNF445, AP1M1, TSPAN10, FUT2BP, RPS6P20, CYB561A3, GATD1, AC009967.3,
TYW5, EIF3EP2, IL40, IDO2, AC005176.2, TRAPPC2, RPP14, PLA2G2C, ZBTB25, PRR27, PMCHL1, ARHGAP42P5, C15orf40, ZNF382, ZNF766, ANKLE2, AC010287.1, RP11-333E13.4, PSPN, YWHAQP5, SPATA31C1, RP5-859M6.1, MORN3, FCAR, ZNF7,
WDR73, TSLIG1, NOL9, RP11-1016B18.1, TRIM73, AC111200.2, C9orf85, IZUMO1, ZNF383, OPA3, FAM177A1, GMEB1, AMD1P4, STKLD1, MDM4, ZDHHC24, GCNA, TLCD2, STMND1, AC007325.1, AC110926.4, ESCO1, PEX26, GFI1B, PRAM1,
TNFRSF9, ARHGAP42P4, BCAS4, HAMP, AC068044.1, HEATR9, PLCXD1, AACS, FAM131A, SLC36A3, PNLIPP1, PDILT, LY6G5C, RP11-820K3.3, VENTXP4, ADGRD2, TRIM72, NPAP1P3, HIF1AN, DRC8, TBXA2R, RSPH10B2, FANCD2OS, ST3GAL2, RP11-77H9.1,
DUSP28, DNAJC5B, HEMK1, LRRC36, RP11-286N22.8, ZNF431, RP11-266I3.1, PCBD2, ZNF70, EXOSC6, COX6B2, MTND2P12, LAT2, ZNF557, TSLIG3C, ZNF789, P2RX5-TAX1BP3, SETDB2, TMEM68, LRIG2, VTI1A, EXD1, FBXO43, IRGQ, HSCB,
IZUMO2, ING5, GTF2IP11, TERB2, AC092933.4, MTPAP, AC105339.1, MYL10, TRPC5, NBR2, KLHL33, KCNK6, GPN2, GPR12, TCEANC, RP5-961K14.2, RP11-444E17.6, RP11-648O15.1, SPACA7, CABP4, RP11-34P1.1, RAD51D, KRT8P29, DNAAF6, GATAD1,
PSMD9, C17orf75, TM2D1, POMT2, SCAND2P, ASB18, ZNF891, CSF2RA, ZBTB8B, ARL5C, TAF8, BEND2, UBE2L5, FAM227A, PCSK7, AC016712.1, XXBAC-BCX105G6.12, DDX43P1, ZNF599, PRXL2C, CRX, RP11-1348G14.1, DAND5, ISLR2, RP11-449H3.1,
CA6, RP11-606M12.1, BTBD18, TRAPPC5, HMGB1P8, CCDC38, RPL7AP65, PPP1R27, ART3, HINFP, PANO1, NRDE2, AP5S1, NANOG, MTND1P10, MPV17L, OR1AB1P, AKR1D1, ATP6V0A2, MED28, NUP210L, HMGB1P39, PHC3, SPATA21, RP11-347J14.4,
COX18, PBOV1, NOTO, CTD-2245F17.3, ABCB9, WDR31, SLC60A2, ZNF639, TMEM192, BRDT, LINC02210, TMC1, VHLL, MTND4P30, ZNF829, TRUB2, PADI4, RP11-44F14.1, CEP19, KCNJ14, RP1-258N20.3, GEMIN6, RSPH3, ARPIN, RILPL1,
LY6G5B, FTLP10, FLJ42102, RP11-597G23.1, NCBP3, RP11-483G21.3, SH2D3A, BPIFB5P, IL12RB1, RP4-675G8.3, PROSER3, TAS2R3, DRAXIN, IAPP, NSRP1, RBM23, ETF1P2, KLK10, AC073551.1, NT5DC3, UBE2Q2P2, TBC1D27P, MILR1, FLCN, DDX17,
ZNF674, RP13-130D24.1, EPB41L4A, TMPRSS7, TRMT10B, C5AR2, CCL16, LETM2, RP11-430G17.1, AC074019.2, ZNF90P3, TMEM67, NPAP1P2, MPIG6B, SLC19A4P, RPL30P11, MED17, ITGA2B, EFCAB11, DNM1P38, GRM6, ZNF101, RPS6KA5, VTI1BP4, FCRL2,
RP11-270M14.1, RPS27L, ZNF793, PTGES3L, MAGEB10, CTRC, RPS20P22, EPHA10, SAR1B, DCAF4L1, HMGB3P21, TMEM239, CFAP300, GREB1, C2orf80, TVP23C, TRPV1, SNRPD1, TSPAN31, CICP23, RPL21P135, MTO1, NLRP12, COG8, RP4-701O16.5
